acyltransferase
Homo sapiens, Harmonizome dataset GeneRIF Biological Term Annotations

Set type: biological term
Association: gene-biological term associations from literature-supported statements describing functions of genes
Measurement: association by literature curation

Genes (33):
- LPGAT1 (lysophosphatidylglycerol acyltransferase 1)
- LRAT (lecithin retinol acyltransferase)
- SOAT2 (sterol O-acyltransferase 2)
- LPCAT4 (lysophosphatidylcholine acyltransferase 4)
- LCAT (lecithin-cholesterol acyltransferase)
- ABCA1 (ATP binding cassette subfamily A member 1)
- SOAT1 (sterol O-acyltransferase 1)
- AGPAT1 (1-acylglycerol-3-phosphate O-acyltransferase 1)
- LPCAT1 (lysophosphatidylcholine acyltransferase 1)
- CEBPB (CCAAT enhancer binding protein beta)
- APOA5 (apolipoprotein A5)
- APOA1 (apolipoprotein A1)
- HBA1 (hemoglobin subunit alpha 1)
- DGAT1 (diacylglycerol O-acyltransferase 1)
- DGAT2 (diacylglycerol O-acyltransferase 2)
- LCLAT1 (lysocardiolipin acyltransferase 1)
- MGAT2 (alpha-1,6-mannosyl-glycoprotein 2-beta-N-acetylglucosaminyltransferase)
- PLAAT3 (phospholipase A and acyltransferase 3)
- DBT (dihydrolipoamide branched chain transacylase E2)
- PLAAT2 (phospholipase A and acyltransferase 2)
- CEBPA (CCAAT enhancer binding protein alpha)
- ZDHHC17 (zDHHC palmitoyltransferase 17)
- RPE65 (retinoid isomerohydrolase RPE65)
- SLC27A1 (solute carrier family 27 member 1)
- MEST (mesoderm specific transcript)
- HADHA (hydroxyacyl-CoA dehydrogenase trifunctional multienzyme complex subunit alpha)
- LPCAT3 (lysophosphatidylcholine acyltransferase 3)
- AWAT2 (acyl-CoA wax alcohol acyltransferase 2)
- AGPAT3 (1-acylglycerol-3-phosphate O-acyltransferase 3)
- ZDHHC20 (zDHHC palmitoyltransferase 20)
- AGPAT2 (1-acylglycerol-3-phosphate O-acyltransferase 2)
- TAFAZZIN (tafazzin, phospholipid-lysophospholipid transacylase)
- ABHD5 (abhydrolase domain containing 5, lysophosphatidic acid acyltransferase)
